# negative regulation of embryonic development

Organism: Mus musculus
Source: Gene Ontology annotations
Aspect: biological process
Evidence codes: IDA direct assay

Any process that stops, prevents, or reduces the frequency, rate or extent of embryonic development.

Genes annotated directly (1):
- Rps6ka6 (ribosomal protein S6 kinase A6): involved in, IDA PMID:15121846

Further genes annotated to more specific terms (1):
Sfrp2

Identifier: GO:0045992
Synonyms: down regulation of embryonic development; down-regulation of embryonic development; downregulation of embryonic development
Parent terms: is a regulation of embryonic development; is a negative regulation of developmental process; is a negative regulation of multicellular organismal process
Regulates: negatively regulates embryo development
Child terms with annotated genes: negative regulation of dermatome development (1)
